Organism: Mus musculus
Source: MSigDB 2026.2.Mm, Mammalian Phenotype Ontology

Members (107):
- Adcy3 (adenylate cyclase 3)
- Adgrb1 (adhesion G protein-coupled receptor B1)
- Adnp (activity-dependent neuroprotective protein)
- Ap1s2 (adaptor-related protein complex 1, sigma 2 subunit)
- Arid1b (AT-rich interaction domain 1B)
- Arx (aristaless related homeobox)
- Atp1a3 (ATPase, Na+/K+ transporting, alpha 3 polypeptide)
- Atp7b (ATPase, copper transporting, beta polypeptide)
- Atp9a (ATPase, class II, type 9A)
- Brd7 (bromodomain containing 7)
- Btg1 (BTG anti-proliferation factor 1)
- Calhm2 (calcium homeostasis modulator family member 2)
- Capza2 (capping actin protein of muscle Z-line subunit alpha 2)
- Ccdc88a (coiled coil domain containing 88A)
- Chmp2b (charged multivesicular body protein 2B)
- Clstn2 (calsyntenin 2)
- Cpe (carboxypeptidase E)
- Crbn (cereblon)
- Ddhd2 (DDHD domain containing 2)
- Dgcr8 (DGCR8, microprocessor complex subunit)
- Dgkh (diacylglycerol kinase, eta)
- Dlgap4 (DLG associated protein 4)
- Dnmt1 (DNA methyltransferase 1)
- Dstyk (dual serine/threonine and tyrosine protein kinase)
- Dyrk1a (dual-specificity tyrosine phosphorylation regulated kinase 1a)
- Eid1 (EP300 interacting inhibitor of differentiation 1)
- Eml1 (echinoderm microtubule associated protein like 1)
- Fgf13 (fibroblast growth factor 13)
- Fgf14 (fibroblast growth factor 14)
- Fosb (Fos B proto-oncogene, AP-1 transcription factor subunit)
- Foxn1 (forkhead box N1)
- Ftsj1 (FtsJ RNA 2'-O-methyltransferase 1)
- Gabrb3 (GABRB3, gamma-aminobutyric acid type A receptor subunit beta 3)
- Gnb1 (guanine nucleotide binding protein (G protein), beta 1)
- Gpr83 (G protein-coupled receptor 83)
- Gprasp2 (G protein-coupled receptor associated sorting protein 2)
- Gripap1 (GRIP1 associated protein 1)
- Grn (granulin)
- Hfe (homeostatic iron regulator)
- Hgsnat (heparan-alpha-glucosaminide N-acetyltransferase)
- Hnrnph2 (heterogeneous nuclear ribonucleoprotein H2)
- Hprt1 (hypoxanthine phosphoribosyltransferase 1)
- Immt (inner membrane protein, mitochondrial)
- Iqsec2 (IQ motif and Sec7 domain 2)
- Kansl1 (KAT8 regulatory NSL complex subunit 1)
- Kcnq2 (potassium voltage-gated channel, subfamily Q, member 2)
- Kdm5c (lysine demethylase 5C)
- Kif21b (kinesin family member 21B)
- Kif3b (kinesin family member 3B)
- Kmt2d (lysine (K)-specific methyltransferase 2D)
- L2hgdh (L-2-hydroxyglutarate dehydrogenase)
- Lhx5as1 (LIM homeobox 5, antisense 1)
- Lrrc4b (leucine rich repeat containing 4B)
- Marveld1 (MARVEL (membrane-associating) domain containing 1)
- Mrpl3 (mitochondrial ribosomal protein L3)
- Mrps5 (mitochondrial ribosomal protein S5)
- Ncs1 (neuronal calcium sensor 1)
- Nedd9 (neural precursor cell expressed, developmentally down-regulated gene 9)
- Nfix (nuclear factor I/X)
- Ngf (nerve growth factor)
- Nlgn1 (neuroligin 1)
- Nlrp6 (NLR family, pyrin domain containing 6)
- Nsun5 (NOL1/NOP2/Sun domain family, member 5)
- Nxf7 (nuclear RNA export factor 7)
- Phf8 (PHD finger protein 8)
- Prex1 (phosphatidylinositol-3,4,5-trisphosphate-dependent Rac exchange factor 1)
- Prkaa2 (protein kinase, AMP-activated, alpha 2 catalytic subunit)
- Prrt1 (proline-rich transmembrane protein 1)
- Pten (phosphatase and tensin homolog)
- Ptma (prothymosin alpha)
- Ptms (parathymosin)
- Rbfox3 (RNA binding protein, fox-1 homolog (C. elegans) 3)
- Rps23rg1 (ribosomal protein S23, retrogene 1)
- Scn1a (sodium channel, voltage-gated, type I, alpha)
- Sctr (secretin receptor)
- Sf3b2 (splicing factor 3b, subunit 2)
- Shank3 (SH3 and multiple ankyrin repeat domains 3)
- Sipa1l1 (signal-induced proliferation-associated 1 like 1)
- Slc12a5 (solute carrier family 12, member 5)
- Slc6a8 (solute carrier family 6 (neurotransmitter transporter, creatine), member 8)
- Sorcs3 (sortilin-related VPS10 domain containing receptor 3)
- Sorl1 (sortilin-related receptor, LDLR class A repeats-containing)
- Sp4 (trans-acting transcription factor 4)
- Stub1 (STIP1 homology and U-Box containing protein 1)
- Supt16 (SPT16, facilitates chromatin remodeling subunit)
- Tafa2 (TAFA chemokine like family member 2)
- Tafa5 (TAFA chemokine like family member 5)
- Tardbp (TAR DNA binding protein)
- Tcf4 (transcription factor 4)
- Tet1 (tet methylcytosine dioxygenase 1)
- Thoc2 (THO complex 2)
- Timm8a1 (translocase of inner mitochondrial membrane 8A1)
- Tmco1 (transmembrane and coiled-coil domains 1)
- Trappc9 (trafficking protein particle complex 9)
- Trim47 (tripartite motif-containing 47)
- Trim67 (tripartite motif-containing 67)
- Trmt10a (tRNA methyltransferase 10A)
- Tspan7 (tetraspanin 7)
- Ube2a (ubiquitin-conjugating enzyme E2A)
- Uqcrc1 (ubiquinol-cytochrome c reductase core protein 1)
- Vcp (valosin containing protein)
- Vps13b (vacuolar protein sorting 13B)
- Wwc1 (WW, C2 and coiled-coil domain containing 1)
- Ythdf1 (YTH N6-methyladenosine RNA binding protein 1)
- Zdhhc9 (zinc finger, DHHC domain containing 9)
- Zfp142 (zinc finger protein 142)
- Zfp804a (zinc finger protein 804A)

Gene set: MP_IMPAIRED_SPATIAL_LEARNING
impaired ability to ascertain or acquire spatial location information in order to improve navigation or other behavior using such location cues
Exact source: MP:0012307
